Term: melanoma cell line
Species: Mus musculus
Database: TISSUES (Jensen lab), knowledge channel; confidence from 1 to 5
Identifier: BTO:0000849
Aspect: BrendaTissueOBO

Genes annotated directly: confidence 4, UniProtKB-RC (10):
Chst10, Elp5, Hspg2, Itga7, Mcm2, Sgip1, Slc33a1, Sppl2b, Tcf25, Tyrp1
